Organism: Candida tropicalis MYA-3404
Source: Gene Ontology annotations
Aspect: biological process
Evidence codes: IEA electronic annotation

Genes annotated directly: acts upstream of or within, IEA (13):
- BRG1 (GATA-type transcription factor BRG1)
- CAS4 (Cas4p)
- CBK1 (serine/threonine protein kinase)
- CMP1 (calcineurin catalytic subunit A)
- GCN4 (amino acid starvation-responsive transcription factor)
- IRA2 (Ras GTPase activating protein)
- KIC1 (putative serine/threonine protein kinase)
- MED20 (Med20p)
- MOB2 (Mob2p)
- MSB2 (Msb2p)
- SOH1 (Soh1p)
- SRB9 (Srb9p)
- TYE7 (regulatory transcription factor TYE7)

GO term: positive regulation of single-species biofilm formation on inanimate substrate
Any process that activates or increases the frequency, rate or extent of single-species biofilm formation on inanimate substrate.
Identifier: GO:1900233
Synonyms: up regulation of single-species biofilm formation on inanimate substrate; up-regulation of single-species biofilm formation on inanimate substrate; upregulation of single-species biofilm formation on inanimate substrate
Parent terms: is a positive regulation of single-species biofilm formation; is a regulation of single-species biofilm formation on inanimate substrate
Regulates: positively regulates single-species biofilm formation on inanimate substrate
